Phenotype: increased female germ cell apoptosis
Species: Mus musculus
Database: Mouse Genome Informatics, Mammalian Phenotype annotations of single-gene genotypes
Description: increase in the number of female germ cells undergoing programmed cell death
Identifier: MP:0031474
Synonyms: elevated female germ cell apoptosis
Parent terms: is a increased apoptosis; is a abnormal female germ cell apoptosis

Genes whose perturbation gives this phenotype (6):
- Spo11 (SPO11 initiator of meiotic double stranded breaks): Spo11<tm1Mjn>/Spo11<tm1Mjn> PMID:21478856
- Tet1 (tet methylcytosine dioxygenase 1): Tet1<Gt(RRG140)Byg>/Tet1<Gt(RRG140)Byg> PMID:23151479
- Zc3hc1 (zinc finger, C3HC type 1): Zc3hc1<tm1.2Jduy>/Zc3hc1<tm1.2Jduy> PMID:22696294
- Morc2b (microrchidia 2B): Morc2b<tm1Jw>/Morc2b<tm1Jw> PMID:29329290
- Figla (folliculogenesis specific basic helix-loop-helix): Figla<tm1Dean>/Figla<tm1Dean> PMID:32086523
- Ankrd31 (ankyrin repeat domain 31): Ankrd31<em1Atot>/Ankrd31<em1Atot> PMID:31000436
